Alcaftadine H1-Antihistamine Action
Mus musculus, SMPDB, Enrichment Map gene sets

Identifier: SMP0062881
Note: members projected from human orthologs

Genes (8):
Prkcb Itpr1 Hrh1 Gnaq Gnb1 Nfkb1 Plcb1 Gng2
